Organism: Homo sapiens
Source: ChEA3 tissue library, liver
Content: genes co-expressed with the factor in samples of this tissue

Co-expressed genes (300):
TAS2R3, RP11-210K20.6, RP11-378J18.6, MTATP6P19, RP11-568G11.5, MYL6P4, AC024067.1, MTCO1P55, RP5-1166A24.1, RP11-852E15.1, AC000362.1, RP11-438N5.4, NEPNP, RP11-427E4.1, SNTN, RPL39P29, AC079781.8, RP11-539G18.1, YBX1P4, RNF133, RP11-823P9.3, OR52B6, MTCO2P15, UBE2CP3, RP11-395G17.1,
CTD-2533K21.2, RP5-934G17.6, RP11-13A1.2, AC093166.2, SNRPGP12, RP11-436M15.1, RP3-406A7.5, TRAJ10, RP11-6C10.1, RP11-108M11.3, RP11-169K17.2, LSM3P4, CRIPTOP6, RP11-760D2.12, UBE2CP1, RPL21P50, RP11-440E5.1, TRAJ14, RP11-29H23.6, CTD-2272G21.2, RP11-592P9.3, AL672296.1, RP3-466I7.1, RP3-382I10.3, MARK3P1,
RP11-123C21.1, H2AZP4, PIGUP1, RP3-354N19.3, OR13C7, HSPE1P21, RP11-485C11.1, AMD1P2, RP11-751K21.1, RP11-570P14.1, LL0XNC01-116E7.5, LARP1BP2, AC000374.1, TGIF2P1, UBE2V2P4, FXNP2, RP11-151G12.2, AC007790.4, RPS15AP11, BCLAF1P2, RP11-12A20.12, PPIAP10, RP11-10L12.1, TRAJ45, MESTP1,
LRRC18, PARP1P1, RP11-640B6.1, SLC60A2, TRGV6, RP11-55K22.2, TSNAX-DISC1, ZNF460, RP11-38G5.3, OR7E163P, TOMM20P1, LL0XNC01-138C3.2, SUMO2P10, TSSK4, HINT2P1, RP11-156P1.2, ADAD1P2, RPL17P43, HNRNPA1P76, AL137164.1, RP11-445J14.1, TVP23CP1, RP3-521E19.3, MTCO2P11, RP11-54F2.1,
GPR33, OR7A19P, RNF152P1, SPMIP3, UTP25, RP11-335E14.1, RP11-457P14.6, CBX3P3, SZT2, RP1-209B5.2, SLC25A39P1, RP1-19N1.1, AC097721.1, BCLAF1, AC011998.2, RP3-415N12.1, PBRM1, EIF4BP6, RP11-47A17.2, AC083875.2, OR52P1, RP11-365O16.5, CFTRP1, RP11-326A13.3, TRAJ1,
RP11-173A6.2, RP11-9J18.1, AC114755.7, MTCYBP24, HNRNPA1P72, POM121L6P, CTC-470E21.1, HNRNPA1P49, COX4I1P1, SLC13A4, GS1-124K5.7, AC096921.2, MAP3K4, GS1-259H13.7, AC003989.3, SRP72P2, CHCHD4P5, RP11-193I22.2, RPS20P22, AC074367.1, RP11-164H5.1, RP1-128O3.5, RP11-638I2.10, MEGF11, SYNE2,
FLT1P1, AC124914.3, PBOV1, ZNF646, RP11-211A18.2, VPS13D, RP13-1056D16.2, AC092881.1, XBP1P1, ANKRD30B, GOLGA4, RP3-509L4.3, CDCA4P4, PAICSP5, OR10A2, BIRC6, HMGN1P24, RP11-184B22.2, RP11-41L14.1, RBM28, PDZD2, RP1-21O18.3, RP4-576H24.4, NUTM2B, GPM6B,
PHIP, RP4-756H11.4, RPL7L1P9, RP11-477E3.2, RP11-124L9.1, RP1-81D8.5, RPL7P39, AC005588.2, GABRG1, MTND4LP24, AC004980.10, SUMO1P4, SRP68P3, POLR2J3, LA16C-431H6.6, AC007237.2, ZSCAN25, LINC02572, CEP85L, RP11-205A8.3, ZBTB39, ATR, RP11-666F17.2, OTUD4P1, HRH4,
ZNF8, PARP1, MGAT4C, RP11-567M21.3, ZRSR2P1, ATAD5, CPLANE1, REV3L, RP11-474L23.3, RP11-25D10.2, GNG5B, TMEM190, ZBED6, DLK1, MSANTD1, PROK1, NDUFB5P2, OSTN, BNIP3P4, KMT2C, KMT2D, TULP4, SPDYE16, RAB3GAP2, GPATCH11,
IL33R, RP11-69I13.1, MCM9, MTND5P14, PACRGL, HECTD4, CDC42EP3P1, CAPNS2, ZNF785, HNRNPA1P15, SPRR2E, RNF148, RP11-119H12.5, FCF1P7, NOS1, PRAC2, RP11-568G11.4, RPS15AP32, RP11-188C12.2, RP11-169L17.3, RP11-10O17.1, AC079354.6, RSKR, ATG12P2, ZNF549,
HMGN1P15, RP11-603K19.1, RASEF, ASTN2, ANKRD36P1, CSRP2, TMPPE, RP4-799G3.1, PCDHGB8P, SDE2, UTP20, RPL36P1, AC138517.6, LUM, RBMS1P1, DCAF1, DNM1P47, RP11-317F20.2, BHLHA15, RP11-390P2.2, OFD1P17, ALMS1, ETF1P2, RP3-406A7.3, OR2AO1P,
RP5-979D14.1, PCDHGB6, HSP90AB4P, POU5F1P5, CSPG4P12, PRSS40A, RPS6KA5, NPY, RP11-411B10.8, PCDHGA8, RP11-812D23.1, RP1-224A6.8, PLCG2, ADAM3A, VPS53, RP11-586D19.1, ATP5PDP4, PMP22, PROCA1, TCEA1P2, MTCL2, RP11-318K12.3, MTND4LP7, POLR2J2, ZNF500

Transcription factor: ZNF750 (zinc finger protein 750)
